Organism: Mus musculus
Source: Mouse Genome Informatics, Mammalian Phenotype annotations of single-gene genotypes

Genes whose perturbation gives this phenotype (201):
- Kit: Kit<Mhdasco5>/Kit<Mhdasco5> PMID:17612398; Kit<Whc1>/Kit<Whc1> PMID:17612398
- G0s2: G0s2<tm1(KOMP)Vlcg>/G0s2<tm1(KOMP)Vlcg> PMID:24556704
- Arv1 (ARV1 homolog, fatty acid homeostasis modulator): Arv1<tm1.2Radr>/Arv1<tm1.2Radr> PMID:26479315
- Foxj1: Foxj1<tm1Bph>/Foxj1<tm1Bph> PMID:9739041
- Reln: Reln<rl>/Reln<rl> PMID:4644329
- Islr: Islr<tm1b(EUCOMM)Wtsi>/Islr<tm1b(EUCOMM)Wtsi> PMID:26924503
- Cby1 (chibby family member 1, beta catenin antagonist): Cby1<tm1Ktkm>/Cby1<tm1Ktkm> PMID:21049041
- Eef1a2: Eef1a2<wst>/Eef1a2<wst> PMID:7078649
- Mocs2: Mocs2<tm1(KOMP)Vlcg>/Mocs2<tm1(KOMP)Vlcg> PMID:27138983
- bd: bd/bd
- Foxp2: Foxp2<N549K>/Foxp2<N549K> PMID:18328704; Foxp2<R552H>/Foxp2<R552H> PMID:18328704; Foxp2<S321X>/Foxp2<S321X> PMID:18328704
- Lmf1: Lmf1<cld>/Lmf1<cld> PMID:6857276
- Hmga2: Hmga2<pg>/Hmga2<pg>; Hmga2<pg>/Hmga2<pg> PMID:14794889
- Fos (Fos proto-oncogene, AP-1 transcription factor subunit): Fos<tm1Pa>/Fos<tm1Pa> PMID:1423615
- Rhbdf1: Rhbdf1<tm1.1Mfm>/Rhbdf1<tm1.1Mfm> PMID:23969955
- E2f3: E2f3<tm1Lees>/E2f3<tm1Lees> PMID:11909960
- Creld2: Creld2<tm1.1Emass>/Creld2<tm1.1Emass> PMID:34549824
- Mecom: Mecom<tm1Aspe>/Mecom<tm1Aspe> PMID:24316420
- Sirt1: Sirt1<tm1Mcby>/Sirt1<tm1Mcby> PMID:18335035
- Krd: Krd/Krd<+> PMID:7835879
- Prlr (prolactin receptor): Prlr<tm1Cnp>/Prlr<tm1Cnp> PMID:15388648; Prlr<tm1Cnp>/Prlr<tm1Cnp> PMID:11159821
- Myo5a: Myo5a<d-n>/Myo5a<d-n> PMID:21508232
- Nfix: Nfix<tm1.1Rmg>/Nfix<tm1.1Rmg> PMID:18477394
- Ghrhr: Ghrhr<lit>/Ghrhr<lit> PMID:15388648
- Prepl: Prepl<tm1.2Sagh>/Prepl<tm1.2Sagh> PMID:24586561
- Slc4a10: Slc4a10<tm1.1Cahb>/Slc4a10<tm1.1Cahb> PMID:18165320
- Psap: Psap<tm1Suz>/Psap<tm1Suz> PMID:9678511
- Snord116: Snord116<tm1.1Uta>/Snord116<+>
- Adck2: Adck2<tm1(KOMP)Vlcg>/Adck2<+> PMID:31480808
- Cbs: Cbs<tm1Unc>/Cbs<tm1Unc> PMID:15622513
- Gga1: Gga1<Gt(AN0619)Wtsi>/Gga1<Gt(AN0619)Wtsi> PMID:22291915
- Cebpa: Cebpa<tm1Gjd>/Cebpa<tm1Gjd> PMID:7652557; Cebpa<tm1Kgx>/Cebpa<tm1Kgx> PMID:8798745
- Snx27: Snx27<tm1Lslo>/Snx27<tm1Lslo> PMID:21300787
- Angptl8: Angptl8<tm1(KOMP)Vlcg>/Angptl8<tm1(KOMP)Vlcg> PMID:24043787
- Col1a1: Col1a1<em1Nju>/Col1a1<+> PMID:31369917
- Pnpla8: Pnpla8<tm1Rigr>/Pnpla8<tm1Rigr> PMID:17923475
- Col10a1: Col10a1<tm1.1Rpbh>/Col10a1<tm1.1Rpbh> PMID:19834559
- Elp1: Elp1<tm1.2Id>/Elp1<tm1.2Id> PMID:22922231; Elp1<tm1.1Id>/Elp1<tm1.2Id> PMID:22922231
- Runx1: Runx1<tm1Yg>/Runx1<tm1Yg> PMID:17626615
- can: can/can PMID:5548212
- Slc6a5: Slc6a5<tm1Betz>/Slc6a5<tm1Betz> PMID:14622583
- Fkbp8 (FK506 binding protein 8): Fkbp8<Gt(OST287985)Lex>/Fkbp8<Gt(OST287985)Lex> PMID:18003640
- Sox8: Sox8<tm1Mkob>/Sox8<tm1Mkob> PMID:18342849
- Mchr1 (melanin-concentrating hormone receptor 1): Mchr1<tm1Yush>/Mchr1<tm1Yush> PMID:12072376
- Grin3b: Grin3b<tm1Yaha>/Grin3b<tm1Yaha> PMID:17880385
- Mad2l2: Mad2l2<tm1.1Mpz>/Mad2l2<tm1.1Mpz> PMID:24009519
- Ucp2 (uncoupling protein 2 (mitochondrial, proton carrier)): Ucp2<tm1Lowl>/Ucp2<tm1Lowl> PMID:29154852
- Atp6v1b2: Atp6v1b2<tm1Yoyu>/Atp6v1b2<tm1Yoyu> PMID:31257146
- Rgs7: Rgs7<tm1Cjch>/Rgs7<tm1Cjch> PMID:22371490
- Hmces: Hmces<em1Dfel>/Hmces<em1Dfel> PMID:29020633; Hmces<em2Dfel>/Hmces<em2Dfel> PMID:29020633
- Sclt1: Sclt1<Tg(CAG-sb10)1Dla>/Sclt1<Tg(CAG-sb10)1Dla> PMID:28486600
- Adcyap1: Adcyap1<tm1Nms>/Adcyap1<tm1Nms> PMID:17945412
- Zdhhc13: Zdhhc13<skc4>/Zdhhc13<skc4> PMID:20548961
- Myo7a: Myo7a<sh1>/Myo7a<sh1>
- Jag1: Jag1<Ndr>/Jag1<Ndr> PMID:29162437
- Slc30a7: Slc30a7<Gt(XC827)Byg>/Slc30a7<Gt(XC827)Byg> PMID:17954933
- Snrk: Snrk<tm1Hxu>/Snrk<+> PMID:29298809
- Gpam: Gpam<tm1Rcol>/Gpam<tm1Rcol> PMID:12417724; Gpam<tm1.1Dali>/Gpam<tm1.1Dali> PMID:18339309
- Mpzl1 (myelin protein zero-like 1): Mpzl1<em1Ambt>/Mpzl1<em1Ambt> PMID:32584792
- Pus1: Pus1<tm1.1Mdf>/Pus1<tm1.1Mdf> PMID:27197761
- Srsf7: Srsf7<em1Mmri>/Srsf7<+> PMID:32146325
- Vdr: Vdr<tm1Rge>/Vdr<tm1Rge> PMID:12089348
- Son: Son<em1.1Bcgen>/Son<+> PMID:38290089
- Kif14: Kif14<lag>/Kif14<lag> PMID:23308235
- Zfp148: Zfp148<Gt(XB878)Byg>/Zfp148<Gt(XB878)Byg> PMID:23405202
- Adgrg7 (adhesion G protein-coupled receptor G7): Adgrg7<tm1Wfro>/Adgrg7<tm1Wfro> PMID:24574718
- Shox2: Shox2<tm2.1(SHOX_a)Ypc>/Shox2<tm2.1(SHOX_a)Ypc> PMID:21454626
- Hmgcs2 (3-hydroxy-3-methylglutaryl-Coenzyme A synthase 2): Hmgcs2<em1(IMPC)Tcp>/Hmgcs2<em1(IMPC)Tcp> PMID:35421611
- Ache (acetylcholinesterase): Ache<tm1.1Hssh>/Ache<tm1.1Hssh> PMID:17038428
- Ppp1r13b: Ppp1r13b<tm1Suda>/Ppp1r13b<tm1Suda> PMID:18304521
- Fgfr2: Fgfr2<tm3.1Lni>/Fgfr2<tm3.1Lni> PMID:12135917
- Cd36: Cd36<tm1Mfe>/Cd36<tm1Mfe> PMID:17440173
- Prkab1 (protein kinase, AMP-activated, beta 1 non-catalytic subunit): Prkab1<Gt(RRR454)Byg>/Prkab1<Gt(RRR454)Byg> PMID:19217427
- Abcc9: Abcc9<tm1Cfb>/Abcc9<tm1Cfb> PMID:11562480
- Alkal2: Alkal2<tm1Schl>/Alkal2<tm1Schl> PMID:35412887; Alkal2<tm1a(EUCOMM)Hmgu>/Alkal2<tm1a(EUCOMM)Hmgu> PMID:35412887
- Trib2: Trib2<Tg(Thy1-Trh/APP*)2.1Ingm>/Trib2<Tg(Thy1-Trh/APP*)2.1Ingm> PMID:21900558
- Dnm3os: Dnm3os<tm1Tkk>/Dnm3os<tm1Tkk> PMID:18985749
- Mgp: Mgp<tm1Kry>/Mgp<tm1Kry> PMID:23994172
- Bcs1l: Bcs1l<tm1.1Levp>/Bcs1l<tm1.1Levp> PMID:21274865
- Lmna: Lmna<tm2.1Gbon>/Lmna<tm2.1Gbon> PMID:22090424
- Hap1: Hap1<tm1Xjl>/Hap1<tm1Xjl> PMID:12890790; Hap1<tm1Hay>/Hap1<tm1Hay> PMID:11971876
- Celf1: Celf1<tm1Cba>/Celf1<tm1Cba> PMID:17130239
- Hadhb: Hadhb<m1Ytc>/Hadhb<m1Ytc> PMID:17116638
- Ltn1: Ltn1<lister>/Ltn1<lister> PMID:19196968
- Il10: Il10<tm1Cgn>/Il10<tm1Cgn> PMID:17574631
- Lgmn: Lgmn<tm1Ihn>/Lgmn<tm1Ihn> PMID:12775715; Lgmn<tm1Cptr>/Lgmn<tm1Cptr> PMID:21292981
- Kif4: Kif4<em1Noh>/Y PMID:36482480
- Rhbdf2: Rhbdf2<Uncv>/Rhbdf2<Uncv> PMID:10425919
- Gnas: Gnas<tm1Kel>/Gnas<+> PMID:15273686; Gnas<tm2Jop>/Gnas<+> PMID:22215617; Gnas<tm3Jop>/Gnas<+> PMID:22215617
- Dync1h1: Dync1h1<tm1.1Ics>/Dync1h1<+> PMID:36933672
- Golga2: Golga2<tm1.2Baos>/Golga2<tm1.2Baos> PMID:28028212
- Ap1g1: Ap1g1<tm1Schu>/Ap1g1<+> PMID:10026148
- Alk: Alk<tm1.1Rhp>/Alk<tm1.1Rhp> PMID:25955180
- Klf3: Klf3<tm1Merc>/Klf3<tm1Merc> PMID:18391014
- Gnb5: Gnb5<tm1Ck>/Gnb5<tm1Ck> PMID:12738888
- Agt: Agt<tm1Afu>/Agt<tm1Afu> PMID:9507198
- Htr2c: Htr2c<tm1Knk>/Y PMID:19036977; Htr2c<tm1Knk>/Htr2c<tm1Knk> PMID:19036977; Htr2c<tm1Knk>/Htr2c<+> PMID:19036977; 1 more
- Pfdn1: Pfdn1<Gt(GTR1.3)1Rul>/Pfdn1<Gt(GTR1.3)1Rul> PMID:18566413
- Pcsk1: Pcsk1<tm1Mbi>/Pcsk1<+> PMID:17490633
- L1cam (L1 cell adhesion molecule): L1cam<tm1Sor>/Y PMID:9427628
- Cdo1: Cdo1<tm1.1Mhst>/Cdo1<tm1.1Mhst> PMID:21693692
- Popdc2: Popdc2<tm1Tbd>/Popdc2<tm1Tbd> PMID:22354168
- Kras: Kras<tm4.1Bbd>/Kras<tm4.1Bbd> PMID:25359213
- Fgf14: Fgf14<tm1Dor>/Fgf14<tm1Dor> PMID:12123606
- Wfs1: Wfs1<tm1Koks>/Wfs1<tm1Koks> PMID:19041897; Wfs1<tm1Koks>/Wfs1<tm1Koks> PMID:21031341
- Gtf2ird1: Gtf2ird1<Tg(Alb1-Myc)166.8Sst>/Gtf2ird1<Tg(Alb1-Myc)166.8Sst> PMID:22652393; Gtf2ird1<Tg(Alb1-Myc)166.8Sst>/Gtf2ird1<+> PMID:22652393
- Scn4a: Scn4a<m1Aaa>/Scn4a<+> PMID:25348630
- Clps: Clps<tm1Lowe>/Clps<tm1Lowe> PMID:11751900
- Tardbp: Tardbp<tm1(TARDBP*G348C/Venus)Okn>/Tardbp<+> PMID:26672899; Tardbp<tm2(TARDBP*A382T/Venus)Okn>/Tardbp<+> PMID:26672899
- Sp4: Sp4<tm1Ssp>/Sp4<tm1Ssp> PMID:8660867
- Tax1bp1: Tax1bp1<tm1Ktj>/Tax1bp1<tm1Ktj> PMID:18239685
- Bhmt: Bhmt<tm1.2Zei>/Bhmt<tm1.2Zei> PMID:21878621
- Prkdc: Prkdc<tm1.1Bpcc>/Prkdc<tm1.1Bpcc> PMID:21482716
- Ano1: Ano1<tm1Bdh>/Ano1<tm1Bdh> PMID:18585372
- Nmur2: Nmur2<tm1Dgen>/Nmur2<tm1Dgen> PMID:19324999
- Col7a1: Col7a1<tm1Lbt>/Col7a1<tm1Lbt> PMID:18382769
- Cyp27b1: Cyp27b1<tm1Star>/Cyp27b1<tm1Star> PMID:11416036
- Gmnc: Gmnc<tm1a(KOMP)Wtsi>/Gmnc<tm1a(KOMP)Wtsi> PMID:26882546
- Asap1: Asap1<Gt(RRS873)Byg>/Asap1<Gt(RRS873)Byg> PMID:31246957
- Dmd: Dmd<em#Tve>/Y PMID:31028078
- Nlrp3 (NLR family, pyrin domain containing 3): Nlrp3<tm1Wstr>/Nlrp3<+> PMID:19501001
- Smarcb1: Smarcb1<em1Koke>/Smarcb1<em1Koke> PMID:37219662
- Igf1: Igf1<tm1.1Dlr>/Igf1<tm1.1Dlr> PMID:10537147
- Slc4a1: Slc4a1<tm1Llp>/Slc4a1<tm1Llp> PMID:17409310
- Gng3: Gng3<tm1.1Rbs>/Gng3<tm1.1Rbs> PMID:15314181
- Gulo: Gulo<sfx>/Gulo<sfx> PMID:11062347
- Tmeff2: Tmeff2<tm1Fawa>/Tmeff2<tm1Fawa> PMID:22828515
- Rnd3: Rnd3<Gt(OST364657)Lex>/Rnd3<Gt(OST364657)Lex> PMID:21552537
- Runx2: Runx2<tm1Gss>/Runx2<+> PMID:11438701
- Xrcc6: Xrcc6<tm1Fwa>/Xrcc6<tm1Fwa> PMID:9390689
- Myh11: Myh11<tm1Bdr>/Myh11<tm1Bdr> PMID:10854329
- Arid5b: Arid5b<tm1Whit>/Arid5b<tm1Whit> PMID:14651970
- Kcnj11: Kcnj11<tm1Sse>/Kcnj11<tm1Sse> PMID:20074528
- Ptp4a2: Ptp4a2<Gt(AQ0673)Wtsi>/Ptp4a2<Gt(AQ0673)Wtsi> PMID:27666520
- G6pc1: G6pc1<em1Jyc>/G6pc1<em1Jyc> PMID:33359667
- Tnni2: Tnni2<tm1Sgao>/Tnni2<+> PMID:25340332
- Ddr2: Ddr2<slie>/Ddr2<slie> PMID:18483174
- fpw: fpw/fpw PMID:19513787
- Manf: Manf<tm1a(KOMP)Wtsi>/Manf<tm1a(KOMP)Wtsi> PMID:24726366
- Xirp2: Xirp2<tm1Jl>/Xirp2<tm1Jl> PMID:20360251
- Tomm7 (translocase of outer mitochondrial membrane 7): Tomm7<em1Yihc>/Tomm7<em1Yihc> PMID:30354240
- Nr2e1: Nr2e1<frc>/Nr2e1<frc> PMID:11997145; Nr2e1<tm1Gsc>/Nr2e1<tm1Gsc> PMID:9394001
- Pex7: Pex7<tm1Nbra>/Pex7<tm1Nbra> PMID:20060764
- Klhl41 (kelch-like 41): Klhl41<tm1a(KOMP)Wtsi>/Klhl41<tm1a(KOMP)Wtsi> PMID:28826497
- Tsn: Tsn<Gt(OST63223)Lex>/Tsn<Gt(OST63223)Lex> PMID:12944470
- Pura (purine rich element binding protein A): Pura<tm1Kkh>/Pura<tm1Kkh> PMID:12972605
- Card14: Card14<em1Maak>/Card14<em1Maak> PMID:39159782
- Mecp2: Mecp2<tm1.1Jtc>/Y PMID:17936729; Mecp2<tm1Nlnd>/Y PMID:30402709
- Ryr1: Ryr1<em1Zor>/Ryr1<em2Zor> PMID:31044239
- Hpse2: Hpse2<Gt(OST411605)Lex>/Hpse2<Gt(OST411605)Lex> PMID:25510506
- Plagl2: Plagl2<tm1Wjmv>/Plagl2<tm1Wjmv> PMID:17983586
- Slurp2: Slurp2<tm1Lex>/Slurp2<tm1Lex> PMID:26967477; Slurp2<tm1.1Sgy>/Slurp2<tm1.1Sgy> PMID:26967477
- Ate1: Ate1<tm1Avar>/Ate1<+> PMID:19915679
- Clmp: Clmp<tm1Fgr>/Clmp<tm1Fgr> PMID:29361518; Clmp<tm1.1Fgr>/Clmp<tm1.1Fgr> PMID:29361518
- Klhl40: Klhl40<tm1.1Itl>/Klhl40<tm1.1Itl> PMID:25940086
- Xdh: Xdh<tm1Fink>/Xdh<tm1Fink> PMID:15528468; Xdh<renf>/Xdh<renf> PMID:23024809
- Npc1: Npc1<tm1Tacf>/Npc1<tm1Tacf> PMID:28167839; Npc1<tm1Tacf>/Npc1<tm2Tacf> PMID:28167839
- Ahi1: Ahi1<tm1.1Xjl>/Ahi1<tm1.1Xjl> PMID:23658157
- Mplkip: Mplkip<em2Nimo>/Mplkip<em2Nimo> PMID:37369199
- Invs: Invs<inv>/Invs<inv> PMID:15213262
- Nemf: Nemf<tvrm116>/Nemf<tvrm116> PMID:32934225; Nemf<pdft>/Nemf<pdft> PMID:32934225
- Evc2: Evc2<tm1.1Mis>/Evc2<tm1.1Mis> PMID:26219237
- Atpaf1: Atpaf1<em1Cya>/Atpaf1<em1Cya> PMID:34375736
- Cep290: Cep290<tm1.1Jgg>/Cep290<tm1.1Jgg>
- Gpr50: Gpr50<tm1Dgen>/Gpr50<tm1Dgen> PMID:17957037
- Gga3: Gga3<Gt(RRC067)Byg>/Gga3<Gt(RRC067)Byg> PMID:22291915
- Adra2b: Adra2b<tm1Gsb>/Adra2b<tm1Gsb> PMID:20729197
- Fbxw8: Fbxw8<Gt(RRT057)Byg>/Fbxw8<Gt(RRT057)Byg> PMID:17998335
- Kdm5b: Kdm5b<Gt(RRO123)Byg>/Kdm5b<Gt(RRO123)Byg> PMID:24802759
- Dst: Dst<Tg4>/Dst<Tg4> PMID:24381311; Dst<dt-23Rbrc>/Dst<dt-23Rbrc> PMID:27693510
- Slc5a1: Slc5a1<Gt(OST315271)Lex>/Slc5a1<Gt(OST315271)Lex> PMID:23149623
- Arhgap17: Arhgap17<Gt(RRN062)Byg>/Arhgap17<Gt(RRN062)Byg> PMID:27229483
- Vegfa: Vegfa<tm2Pec>/Vegfa<tm2Pec> PMID:11381259
- Rgs5: Rgs5<tm1Jhk>/Rgs5<tm1Jhk> PMID:18268011
- Slc30a10: Slc30a10<tm1.1Sommu>/Slc30a10<tm1.1Sommu> PMID:28461334
- Barhl2: Barhl2<tm1Gan>/Barhl2<tm1Gan> PMID:19339595
- Barx2: Barx2<tm1Rsd>/Barx2<tm1Rsd> PMID:22076929
- Helz2 (helicase with zinc finger 2, transcriptional coactivator): Helz2<tm1Tesa>/Helz2<tm1Tesa> PMID:25004093
- Ptpn11: Ptpn11<tm1.1Ics>/Ptpn11<+> PMID:25288766
- Epcam: Epcam<Gt(RST412)Byg>/Epcam<Gt(RST412)Byg> PMID:23209569
- Rrm2b: Rrm2b<Gt(OST85254)Lex>/Rrm2b<Gt(OST85254)Lex> PMID:15723268
- Galc: Galc<twi-5J>/Galc<twi-5J> PMID:23620143
- Gch1: Gch1<em1Ypt>/Gch1<em1Ypt> PMID:30742839
- Flnb: Flnb<tm1Vshn>/Flnb<tm1Vshn> PMID:17510210
- Eif2b5: Eif2b5<tm1.1Sidr>/Eif2b5<tm1.1Sidr> PMID:30624206
- Csf1: Csf1<op>/Csf1<op> PMID:1262696
- Rapgef3: Rapgef3<tm1.1Chen>/Rapgef3<tm1.1Chen> PMID:23263987
- Fance: Fance<Tg(Tyr)2364E-2a2Ove>/Fance<Tg(Tyr)2364E-2a2Ove> PMID:27486799
- Ttc8: Ttc8<tm1Reed>/Ttc8<tm1Reed> PMID:21646512
- Itprid2: Itprid2<tm1Sawa>/Itprid2<tm1Sawa> PMID:19156225
- Chrne: Chrne<tm1Jrs>/Chrne<tm1Jrs> PMID:9362465
- Atxn1: Atxn1<tm1Hzo>/Atxn1<+> PMID:12086639
- Brinp1: Brinp1<tm1.1Pib>/Brinp1<tm1.1Pib> PMID:27042284; Brinp1<tm1.1Pib>/Brinp1<+> PMID:27042284
- Maf1: Maf1<tm1.1Lnh>/Maf1<tm1.1Lnh> PMID:25934505
- Cav1: Cav1<tm1Mls>/Cav1<tm1Mls> PMID:11739396
- Fmo5: Fmo5<tm1Eshe>/Fmo5<tm1Eshe> PMID:26049045
- Agpat1 (1-acylglycerol-3-phosphate O-acyltransferase 1): Agpat1<tm1Garg>/Agpat1<tm1Garg> PMID:28973305
- exf: exf/exf PMID:131843
- Slc7a7 (solute carrier family 7 (cationic amino acid transporter, y+ system), member 7): Slc7a7<em1Lbu>/Slc7a7<em1Lbu> PMID:32504080
- Camk2b: Camk2b<tm1.1Ics>/Camk2b<tm1.1Ics> PMID:25127391
- Slc43a2: Slc43a2<Gt(258C1)Cmhd>/Slc43a2<Gt(258C1)Cmhd> PMID:25480797

Phenotype: slow postnatal weight gain
the weight gain over a span of postnatal developmental time is slower than controls, with or without ever attaining a similar weight to controls as adults
Identifier: MP:0008489
Synonyms: postnatal slow weight gain; reduced body weight gain
Parent terms: is a decreased body weight; is a postnatal growth retardation
